# terminal cisterna

Organism: Rattus norvegicus
Source: Gene Ontology annotations
Aspect: cellular component
Evidence codes: IBA biological aspect of ancestor; IDA direct assay; ISO sequence orthology; ISS sequence or structural similarity

The portion of sarcoplasmic reticulum devoted to calcium ion storage and calcium ion release.

Genes annotated directly (4):
- Casq1 (calsequestrin 1): is active in, IBA | located in, IDA PMID:11010809
- Rtn2 (reticulon 2): located in, ISO | part of, ISS
- Casq2 (calsequestrin 2): is active in, IBA
- Ryr1 (ryanodine receptor 1): located in, IDA PMID:11316255

Identifier: GO:0014802
Parent terms: is a endoplasmic reticulum subcompartment; part of sarcoplasmic reticulum
Child terms with annotated genes: terminal cisterna lumen (1)
